Set: Hepatitis E
Species: Homo sapiens
Database: Enrichr library Rare Diseases AutoRIF Gene Lists
Set type: genes associated with a disease
Resource: https://amp.pharm.mssm.edu/geneshot/

Genes (124):
- IRF1 (interferon regulatory factor 1)
- PIGA (phosphatidylinositol glycan anchor biosynthesis class A)
- STAR (steroidogenic acute regulatory protein)
- POLE (DNA polymerase epsilon, catalytic subunit)
- CPE (carboxypeptidase E)
- IFNG (interferon gamma)
- RIGI (RNA sensor RIG-I)
- IRF7 (interferon regulatory factor 7)
- ALB (albumin)
- DBT (dihydrolipoamide branched chain transacylase E2)
- TYR (tyrosinase)
- ABO (ABO, alpha 1-3-N-acetylgalactosaminyltransferase and alpha 1-3-galactosyltransferase)
- POR (cytochrome p450 oxidoreductase)
- HLA-DRB1 (major histocompatibility complex, class II, DR beta 1)
- MTOR (mechanistic target of rapamycin kinase)
- CD19 (CD19 molecule)
- MIP (major intrinsic protein of lens fiber)
- FAS (Fas cell surface death receptor)
- CD69 (CD69 molecule)
- CD2 (CD2 molecule)
- BCR (BCR activator of RhoGEF and GTPase)
- AGA (aspartylglucosaminidase)
- MARS1 (methionyl-tRNA synthetase 1)
- APC (APC regulator of Wnt signaling pathway)
- SCT (secretin)
- SLA (Src like adaptor)
- RHO (rhodopsin)
- KIN (Kin17 DNA and RNA binding protein)
- PIP (prolactin induced protein)
- F8 (coagulation factor VIII)
- SPINT2 (serine peptidase inhibitor, Kunitz type 2)
- VIP (vasoactive intestinal peptide)
- HRC (histidine rich calcium binding protein)
- ISG15 (ISG15 ubiquitin like modifier)
- APOE (apolipoprotein E)
- INVS (inversin)
- GAN (gigaxonin)
- SRI (sorcin)
- ANG (angiogenin)
- CD63 (CD63 molecule)
- BAD (BCL2 associated agonist of cell death)
- IRF9 (interferon regulatory factor 9)
- CASP3 (caspase 3)
- IRF3 (interferon regulatory factor 3)
- MAK (male germ cell associated kinase)
- TGFB1 (transforming growth factor beta 1)
- HLA-DQB1 (major histocompatibility complex, class II, DQ beta 1)
- C2 (complement C2)
- TAT (tyrosine aminotransferase)
- BORA (BORA aurora kinase A activator)
- TANK (TRAF family member associated NFKB activator)
- GAL (galanin and GMAP prepropeptide)
- AMBP (alpha-1-microglobulin/bikunin precursor)
- CPTP (ceramide-1-phosphate transfer protein)
- TLR4 (toll like receptor 4)
- TSG101 (tumor susceptibility 101)
- SRC (SRC proto-oncogene, non-receptor tyrosine kinase)
- AFP (alpha fetoprotein)
- C5 (complement C5)
- F2 (coagulation factor II, thrombin)
- STAT1 (signal transducer and activator of transcription 1)
- CFP (complement factor properdin)
- PI16 (peptidase inhibitor 16)
- C3 (complement C3)
- BAX (BCL2 associated X, apoptosis regulator)
- MUSK (muscle associated receptor tyrosine kinase)
- MAVS (mitochondrial antiviral signaling protein)
- EFS (embryonal Fyn-associated substrate)
- NAPB (NSF attachment protein beta)
- HP (haptoglobin)
- MSC (musculin)
- JAK1 (Janus kinase 1)
- MAL (mal, T cell differentiation protein (MAL blood group))
- EGFR (epidermal growth factor receptor)
- HPD (4-hydroxyphenylpyruvate dioxygenase)
- IL10 (interleukin 10)
- STAT2 (signal transducer and activator of transcription 2)
- MARCO (macrophage receptor with collagenous structure)
- TNF (tumor necrosis factor)
- PDF (peptide deformylase, mitochondrial)
- IL6 (interleukin 6)
- CXCL10 (C-X-C motif chemokine ligand 10)
- TLR2 (toll like receptor 2)
- SRL (sarcalumenin)
- G6PD (glucose-6-phosphate dehydrogenase)
- TLR7 (toll like receptor 7)
- HLA-A (major histocompatibility complex, class I, A)
- IFIT1 (interferon induced protein with tetratricopeptide repeats 1)
- RPS17 (ribosomal protein S17)
- TLR3 (toll like receptor 3)
- CD38 (CD38 molecule)
- NTS (neurotensin)
- MYD88 (MYD88 innate immune signal transduction adaptor)
- MVP (major vault protein)
- CHAD (chondroadherin)
- TG (thyroglobulin)
- RAN (RAN, member RAS oncogene family)
- HMGB1 (high mobility group box 1)
- LIPA (lipase A, lysosomal acid type)
- SMS (spermine synthase)
- EMD (emerin)
- CD80 (CD80 molecule)
- CHIA (chitinase acidic)
- ITCH (itchy E3 ubiquitin protein ligase)
- ADM (adrenomedullin)
- KIT (KIT proto-oncogene, receptor tyrosine kinase)
- FH (fumarate hydratase)
- HLCS (holocarboxylase synthetase)
- GRP (gastrin releasing peptide)
- CD4 (CD4 molecule)
- IDE (insulin degrading enzyme)
- CAPS (calcyphosine)
- FRY (FRY microtubule binding protein)
- PSAP (prosaposin)
- FOXP3 (forkhead box P3)
- RELA (RELA proto-oncogene, NF-kB subunit)
- EIF4E (eukaryotic translation initiation factor 4E)
- CD86 (CD86 molecule)
- MCC (MCC regulator of Wnt signaling pathway)
- SARS1 (seryl-tRNA synthetase 1)
- DAO (D-amino acid oxidase)
- DPT (dermatopontin)
- REN (renin)
- SPR (sepiapterin reductase)
